Short palpebral fissure
Homo sapiens, Human Phenotype Ontology gene annotations

Distance between the medial and lateral canthi is more than 2 SD below the mean for age (objective); or, apparently reduced length of the palpebral fissures.

Identifier: HP:0012745
Synonyms: Decreased height of palpebral fissure; Short opening between the eyelids; Short palpebral fissures
Parent terms: is a Abnormal size of the palpebral fissures

Genes with this phenotype in their diseases (131):
- TBX15 (T-box transcription factor 15): pelviscapular dysplasia (OMIM:260660)
- SMAD4 (SMAD family member 4): Myhre syndrome (ORPHA:2588, frequent)
- LMNA (lamin A/C): Restrictive dermopathy (ORPHA:1662, very frequent)
- ERMARD (ER membrane associated RNA degradation): 6q terminal deletion syndrome (ORPHA:75857, occasional)
- AFF3 (ALF transcription elongation factor 3): KINSSHIP syndrome (OMIM:619297, 1/18)
- FANCI (FA complementation group I): Fanconi anemia (ORPHA:84, frequent)
- RBPJ (recombination signal binding protein for immunoglobulin kappa J region): Adams-Oliver syndrome 3 (OMIM:614814, 1/6)
- FANCG (FA complementation group G): Fanconi anemia (ORPHA:84, frequent)
- PAX3 (paired box 3): Waardenburg syndrome type 3 (OMIM:148820, 2/2)
- TXNL4A (thioredoxin like 4A): Burn-McKeown syndrome (ORPHA:1200, very frequent); choanal atresia-hearing loss-cardiac defects-craniofacial dysmorphism syndrome (OMIM:608572, 14/14)
- FAT4 (FAT atypical cadherin 4): van Maldergem syndrome 2 (OMIM:615546)
- ALDH1A3 (aldehyde dehydrogenase 1 family member A3): isolated microphthalmia 8 (OMIM:615113, 2/3)
- CLTCL1 (clathrin heavy chain like 1): Congenital insensitivity to pain with severe intellectual disability (ORPHA:453510, occasional)
- FANCC (FA complementation group C): Fanconi anemia (ORPHA:84, frequent)
- KCNJ2 (potassium inwardly rectifying channel subfamily J member 2): Andersen-Tawil syndrome (OMIM:170390); Andersen-Tawil syndrome (ORPHA:37553, occasional)
- PPP1R12A (protein phosphatase 1 regulatory subunit 12A): genitourinary and/or brain malformation syndrome (OMIM:618820, 1/12)
- PRKAR1B (protein kinase cAMP-dependent type I regulatory subunit beta): Marbach-Schaaf neurodevelopmental syndrome (OMIM:619680, 1/6)
- ADNP (activity dependent neuroprotector homeobox): ADNP-related multiple congenital anomalies - intellectual disability - autism spectrum disorder (OMIM:615873, 1/10)
- MYCN (MYCN proto-oncogene, bHLH transcription factor): Feingold syndrome type 1 (OMIM:164280, 56/77); Feingold syndrome type 1 (ORPHA:391641, frequent)
- CEP57 (centrosomal protein 57): mosaic variegated aneuploidy syndrome 2 (OMIM:614114, 1/4)
- SEPTIN9 (septin 9): Neuralgic amyotrophy (ORPHA:2901, occasional)
- MUSK (muscle associated receptor tyrosine kinase): fetal akinesia deformation sequence 1 (OMIM:208150)
- DONSON (DNA replication fork stabilization factor DONSON): Meier-Gorlin syndrome 10 (OMIM:621528, 2/2); microcephaly-micromelia syndrome (OMIM:251230)
- ORC1 (origin recognition complex subunit 1): Meier-Gorlin syndrome 1 (OMIM:224690)
- BCL11B (BCL11 transcription factor B): intellectual developmental disorder with speech delay, dysmorphic facies, and t-cell abnormalities (OMIM:618092, 7/12); immunodeficiency 49 (OMIM:617237)
- MAPRE2 (microtubule associated protein RP/EB family member 2): skin creases, congenital symmetric circumferential, 2 (OMIM:616734, 3/4)
- BRIP1 (BRCA1 interacting DNA helicase 1): Fanconi anemia (ORPHA:84, frequent)
- SNX14 (sorting nexin 14): Intellectual disability-coarse face-macrocephaly-cerebellar hypotrophy syndrome (ORPHA:397709, occasional); autosomal recessive spinocerebellar ataxia 20 (OMIM:616354, 6/7)
- SIN3A (SIN3 transcription regulator family member A): chromosome 15q24 deletion syndrome (OMIM:613406, 1/11)
- MARK2 (microtubule affinity regulating kinase 2): autosomal dominant intellectual developmental disorder 76 (OMIM:621285, 1/28)
- PRMT7 (protein arginine methyltransferase 7): short stature-brachydactyly-obesity-global developmental delay syndrome (OMIM:617157, 3/6)
- SETBP1 (SET binding protein 1): intellectual developmental disorder, autosomal dominant 29 (OMIM:616078, 1/6)
- SMARCA2 (SWI/SNF related BAF chromatin remodeling complex subunit ATPase 2): Nicolaides-Baraitser syndrome (ORPHA:3051, frequent)
- GJA8 (gap junction protein alpha 8): chromosome 1q21.1 deletion syndrome (OMIM:612474, 1/21)
- RFWD3 (ring finger and WD repeat domain 3): Fanconi anemia (ORPHA:84, frequent)
- KDM2B (lysine demethylase 2B): neurodevelopmental disorder with congenital cardiac defects and variable renal and ocular abnormalities (OMIM:621474, 1/8)
- FANCM (FA complementation group M): Fanconi anemia (ORPHA:84, frequent)
- PUF60 (poly(U) binding splicing factor 60): Intellectual disability-cardiac anomalies-short stature-joint laxity syndrome (ORPHA:508498, occasional)
- SALL4 (spalt like transcription factor 4): Acro-renal-ocular syndrome (ORPHA:959, frequent); Duane retraction syndrome (ORPHA:233, very frequent)
- SETD2 (SET domain containing 2, histone lysine methyltransferase): Rabin-Pappas syndrome (OMIM:620155, 8/12)
- ZMPSTE24 (zinc metallopeptidase STE24): Restrictive dermopathy (ORPHA:1662, very frequent); restrictive dermopathy 1 (OMIM:275210)
- DDX3X (DEAD-box helicase 3 X-linked): Toriello-Carey syndrome (ORPHA:3338, very frequent)
- RAD51C (RAD51 paralog C): Fanconi anemia (ORPHA:84, frequent)
- TAF4 (TATA-box binding protein associated factor 4): intellectual developmental disorder, autosomal dominant 73 (OMIM:620450, 2/2)
- NOTCH3 (notch receptor 3): autosomal recessive cerebral arteriopathy with subcortical infarcts and leukoencephalopathy 1 (OMIM:621295, 1/16)
- MOGS (mannosyl-oligosaccharide glucosidase): MOGS-congenital disorder of glycosylation (OMIM:606056, 1/1); MOGS-CDG (ORPHA:79330, frequent)
- BRCA2 (BRCA2 DNA repair associated): Fanconi anemia (ORPHA:84, frequent)
- USP9X (ubiquitin specific peptidase 9 X-linked): X-linked female restricted facial dysmorphism-short stature-choanal atresia-intellectual disability (ORPHA:480880, occasional); intellectual developmental disorder, X-linked 99, syndromic, female-restricted (OMIM:300968)
- FANCF (FA complementation group F): Fanconi anemia (ORPHA:84, frequent)
- LARP7 (La ribonucleoprotein 7, transcriptional regulator): microcephalic primordial dwarfism, Alazami type (OMIM:615071, 7/9); Alazami syndrome (ORPHA:319671, frequent)
- SOX11 (SRY-box transcription factor 11): intellectual developmental disorder with microcephaly and with or without ocular malformations or hypogonadotropic hypogonadism (OMIM:615866, 1/2)
- MAGEL2 (MAGE family member L2): Schaaf-Yang syndrome (OMIM:615547)
- B3GLCT (beta 3-glucosyltransferase): Peters plus syndrome (ORPHA:709, frequent)
- LIFR (LIF receptor subunit alpha): Stüve-Wiedemann syndrome 1 (OMIM:601559, 12/12)
- RAP1B (RAP1B, member of RAS oncogene family): thrombocytopenia 11 with multiple congenital anomalies and dysmorphic facies (OMIM:620654, 2/5)
- DOT1L (DOT1 like histone lysine methyltransferase): Nil-Deshwar neurodevelopmental syndrome (OMIM:621265, 2/9)
- STAC3 (SH3 and cysteine rich domain 3): Bailey-Bloch congenital myopathy (OMIM:255995)
- FBXO28 (F-box protein 28): developmental and epileptic encephalopathy 100 (OMIM:619777, 1/1)
- HNRNPH2 (heterogeneous nuclear ribonucleoprotein H2): intellectual developmental disorder, X-linked, syndromic, Bain type (OMIM:300986, 1/6)
- MEG3 (maternally expressed 3): Kagami-Ogata syndrome due to paternal uniparental disomy of chromosome 14 (ORPHA:96334, frequent)
- RAD51 (RAD51 recombinase): Fanconi anemia (ORPHA:84, frequent)
- STT3A (STT3 oligosaccharyltransferase complex catalytic subunit A): congenital disorder of glycosylation, type Iw, autosomal dominant (OMIM:619714, 6/16)
- FOXP2 (forkhead box P2): 7q31 microdeletion syndrome (ORPHA:251061, occasional)
- SMOC1 (SPARC related modular calcium binding 1): microphthalmia with limb anomalies (OMIM:206920)
- DLK1 (delta like non-canonical Notch ligand 1): Kagami-Ogata syndrome due to paternal uniparental disomy of chromosome 14 (ORPHA:96334, frequent)
- UGDH (UDP-glucose 6-dehydrogenase): developmental and epileptic encephalopathy, 84 (OMIM:618792, 3/30)
- PIEZO2 (piezo type mechanosensitive ion channel component 2): Marden-Walker syndrome (ORPHA:2461, very frequent)
- EMILIN1 (elastin microfibril interfacer 1): arterial tortuosity-bone fragility syndrome (OMIM:620908, 3/6)
- EXOSC2 (exosome component 2): retinitis pigmentosa-hearing loss-premature aging-short stature-facial dysmorphism syndrome (OMIM:617763, 2/3)
- SMPD4 (sphingomyelin phosphodiesterase 4): neurodevelopmental disorder with microcephaly, arthrogryposis, and structural brain anomalies (OMIM:618622, 4/21)
- AUTS2 (activator of transcription and developmental regulator AUTS2): Autism spectrum disorder due to AUTS2 deficiency (ORPHA:352490, frequent); autism spectrum disorder due to AUTS2 deficiency (OMIM:615834, 9/23)
- GJA1 (gap junction protein alpha 1): oculodentodigital dysplasia (OMIM:164200); oculodentodigital dysplasia, autosomal recessive (OMIM:257850)
- PALB2 (partner and localizer of BRCA2): Fanconi anemia (ORPHA:84, frequent)
- PIGA (phosphatidylinositol glycan anchor biosynthesis class A): multiple congenital anomalies-hypotonia-seizures syndrome 2 (OMIM:300868, 1/1)
- FANCL (FA complementation group L): Fanconi anemia (ORPHA:84, frequent)
- CHN1 (chimerin 1): Duane retraction syndrome (ORPHA:233, very frequent)
- SLX4 (SLX4 structure-specific endonuclease subunit): Fanconi anemia (ORPHA:84, frequent); Fanconi anemia complementation group P (OMIM:613951, 1/4)
- XRCC2 (X-ray repair cross complementing 2): Fanconi anemia (ORPHA:84, frequent)
- RTL1 (retrotransposon Gag like 1): Kagami-Ogata syndrome due to paternal uniparental disomy of chromosome 14 (ORPHA:96334, frequent)
- TUBB (tubulin beta class I): skin creases, congenital symmetric circumferential, 1 (OMIM:156610, 3/3)
- SOX9 (SRY-box transcription factor 9): campomelic dysplasia (OMIM:114290)
- RBM10 (RNA binding motif protein 10): TARP syndrome (OMIM:311900); TARP syndrome (ORPHA:2886, occasional)
- ALX4 (ALX homeobox 4): frontonasal dysplasia with alopecia and genital anomaly (OMIM:613451)
- KMT2A (lysine methyltransferase 2A): Wiedemann-Steiner syndrome (OMIM:605130, 1/10); Wiedemann-Steiner syndrome (ORPHA:319182, frequent)
- FANCA (FA complementation group A): Fanconi anemia (ORPHA:84, frequent)
- KIF15 (kinesin family member 15): 21q22.11q22.12 microdeletion syndrome (ORPHA:261323, occasional)
- THOC6 (THO complex subunit 6): THOC6-related developmental delay-microcephaly-facial dysmorphism syndrome (OMIM:613680, 4/4)
- FAAP100 (FA core complex associated protein 100): Fanconi anemia complementation group X (OMIM:621258, 2/3); Fanconi anemia (ORPHA:84, frequent)
- ERCC4 (ERCC excision repair 4, endonuclease catalytic subunit): Fanconi anemia (ORPHA:84, frequent)
- DRG1 (developmentally regulated GTP binding protein 1): Tan-Almurshedi syndrome (OMIM:620641, 4/4)
- BPTF (bromodomain PHD finger transcription factor): neurodevelopmental disorder with dysmorphic facies and distal limb anomalies (OMIM:617755, 2/10)
- BBS2 (Bardet-Biedl syndrome 2): Bardet-Biedl syndrome 2 (OMIM:615981, 1/4)
- COG7 (component of oligomeric golgi complex 7): COG7-congenital disorder of glycosylation (OMIM:608779)
- FBXO22 (F-box protein 22): Tayoun-Maawali syndrome (OMIM:621184, 5/13)
- POLR1A (RNA polymerase I subunit A): Burn-McKeown syndrome (ORPHA:1200, very frequent)
- KAT6B (lysine acetyltransferase 6B): Blepharophimosis-intellectual disability syndrome, SBBYS type (ORPHA:3047, very frequent)
- MAFB (MAF bZIP transcription factor B): Duane retraction syndrome (ORPHA:233, very frequent)
- TMEM107 (transmembrane protein 107): orofaciodigital syndrome 16 (OMIM:617563, 1/1)
- HUWE1 (HECT, UBA and WWE domain containing E3 ubiquitin protein ligase 1): intellectual developmental disorder, X-linked, syndromic, Turner type (OMIM:309590)
- KCNJ5 (potassium inwardly rectifying channel subfamily J member 5): Andersen-Tawil syndrome (ORPHA:37553, occasional)
- DCHS1 (dachsous cadherin-related 1): van Maldergem syndrome 1 (OMIM:601390)
- HNRNPR (heterogeneous nuclear ribonucleoprotein R): neurodevelopmental disorder with dysmorphic facies and skeletal and brain abnormalities (OMIM:620073, 2/4)
- UBE3B (ubiquitin protein ligase E3B): Oculocerebrofacial syndrome, Kaufman type (ORPHA:2707, frequent)
- ZNF148 (zinc finger protein 148): global developmental delay, absent or hypoplastic corpus callosum, and dysmorphic facies (OMIM:617260, 1/4)
- MAD2L2 (mitotic arrest deficient 2 like 2): Fanconi anemia (ORPHA:84, frequent)
- UNC13A (unc-13 homolog A): neurodevelopmental disorder with hypotonia, epilepsy, and absent speech (OMIM:621455, 1/1)
- CREBBP (CREB binding lysine acetyltransferase): Menke-Hennekam syndrome 1 (OMIM:618332, 15/24)
- H4C5 (H4 clustered histone 5): Tessadori-Van Haaften neurodevelopmental syndrome 3 (OMIM:619950, 1/17)
- NUAK2 (NUAK family kinase 2): anencephaly 2 (OMIM:619452, 1/2)
- CDK13 (cyclin dependent kinase 13): congenital heart defects, dysmorphic facial features, and intellectual developmental disorder (OMIM:617360)
- FANCD2 (FA complementation group D2): Fanconi anemia (ORPHA:84, frequent)
- EP300 (EP300 lysine acetyltransferase): Menke-Hennekam Syndrome 2 (OMIM:618333, 2/2)
- SMC5 (structural maintenance of chromosomes 5): Atelis syndrome 2 (OMIM:620185, 1/4)
- FANCE (FA complementation group E): Fanconi anemia (ORPHA:84, frequent)
- MADD (MAP kinase activating death domain): deeah syndrome (OMIM:619004, 2/12); neurodevelopmental disorder with dysmorphic facies, impaired speech, and hypotonia (OMIM:619005, 1/9)
- KRAS (KRas proto-oncogene, GTPase): Oculoectodermal syndrome (ORPHA:3339, frequent)
- UBE2T (ubiquitin conjugating enzyme E2 T): Fanconi anemia (ORPHA:84, frequent)
- GJA5 (gap junction protein alpha 5): chromosome 1q21.1 deletion syndrome (OMIM:612474, 1/21)
- WAC (WW domain containing adaptor with coiled-coil): Facial dysmorphism-developmental delay-behavioral abnormalities syndrome due to 10p11.21p12.31 microdeletion (ORPHA:284169, frequent)
- CHD4 (chromodomain helicase DNA binding protein 4): Sifrim-Hitz-Weiss syndrome (OMIM:617159)
- FBXL4 (F-box and leucine rich repeat protein 4): mitochondrial DNA depletion syndrome 13 (OMIM:615471, 8/68)
- FANCB (FA complementation group B): Fanconi anemia (ORPHA:84, frequent)
- GTPBP2 (GTP binding protein 2): Jaberi-Elahi syndrome (OMIM:617988, 3/3)
- DDB1 (damage specific DNA binding protein 1): White-Kernohan syndrome (OMIM:619426, 1/8)
- ZBTB18 (zinc finger and BTB domain containing 18): intellectual developmental disorder, autosomal dominant 22 (OMIM:612337, 1/1)
- SOX6 (SRY-box transcription factor 6): Tolchin-Le Caignec syndrome (OMIM:618971, 1/19)
- POLA1 (DNA polymerase alpha 1, catalytic subunit): X-linked intellectual disability, van Esch type (OMIM:301030, 1/9)
- SLC25A24 (solute carrier family 25 member 24): Fontaine progeroid syndrome (OMIM:612289, 5/5)
- BRCA1 (BRCA1 DNA repair associated): Fanconi anemia (ORPHA:84, frequent)
- TBX1 (T-box transcription factor 1): DiGeorge syndrome (OMIM:188400)
- SLC2A10 (solute carrier family 2 member 10): Arterial tortuosity syndrome (ORPHA:3342, occasional); arterial tortuosity syndrome (OMIM:208050, 9/14)

Genes in whose patients this phenotype was looked for and not seen (1):
- SETD2 : autosomal dominant intellectual developmental disorder 70 (OMIM:620157, 0/3)
